# PMC7498599-41467 2020 18508 MOESM11 ESM.xlsx-8cell CTCF-Unnamed 1 CTCF

Organism: Homo sapiens
Source: Enrichr library Rummagene transcription factors
Set type: gene sets mined from supplementary tables of open-access papers
Resource: https://rummagene.com/

Genes (1216):
THAP12, CPSF6, TOR2A, LIFR, DUSP10, CNIH3, SLC25A33, RMND5B, TSPAN12, DGKA, CCDC124, MMS19, CCDC183, GORASP2, RNF26, SSX9P, ALDH6A1, PCTP, BZW1, ARPC3, PCIF1, APBA1, TRNT1, LARS2, UBA1,
HNRNPLL, CRYBG1, NMNAT1, EXOG, C2CD4D, MYCBP, ADAMTS17, CAD, SSX7, ADNP, CHURC1-FNTB, IFT88, CUX1, STRN, CEACAM1, RP9, SGK1, GTPBP4, NQO2, ANKRD50, ABCF1, NCKIPSD, DEAF1, RIC8A, EFNB3,
SSH2, MROH2A, MAP3K21, RUSC2, SIRAL1, IKBIP, GCNT3, DELE1, FBXO36, ACP2, TNPO3, PSG4, EMC6, DTWD1, MYORG, MTX1, SNX29, PEAR1, CCDC78, NPC1, STAT6, MARVELD3, SCAF11, PLK2, PHKG1,
MROH1, GLIS2, SLC36A1, SMIM5, USP20, GOLPH3L, WNK2, TIPARP, RBPJL, TMEM80, SSX1, VWC2L, TCHP, CDS1, PACS2, CYRIB, ACTRT1, METTL25, RNF7, LMTK2, ADAMTSL3, AHNAK, MPST, KHDRBS2, HINT3,
CAPN5, FOCAD, SETX, TPPP3, AP4M1, DIO3, TSLIG3C, TRIM21, CETN2, KMT5C, SIX5, SASH1, MAT2B, CDH24, WNT7B, CPSF1, SLC35H1, SLC25A38, SATB2, OLR1, SERTAD4, FMO4, GRAMD1B, ZNRF2, MUS81,
EXOSC6, PPAT, RAC3, ELOVL7, MYO5B, FYTTD1, RAD52, MFRP, NEDD4, NXN, FMNL1, UBA6, HNRNPH1, ABHD8, ATP2C1, CWF19L1, FHOD3, CNTROB, LSG1, AIMP2, GPBP1, NHEJ1, ANKRD52, IL17RB, BAIAP2L1,
RUVBL1, XRN1, KCNIP1, MRPL11, CLDN10, SSX2, ELMO1, ARMC5, PPP4R3B, RSAD1, SAAL1, RICTOR, CACNA1H, PIN1, HAO2, P3H4, APBB2, PRIM2, ERLIN2, CTF1, EXT1, CDK9, RPP14, CDC34, UTP18,
GINS4, CD47, PIGT, RFFL, RBBP7, SCYL2, EIF3L, TTC9C, SNTB2, PSG7, NFU1, STARD3, B4GALT7, LRIT2, RHOV, PIK3CA, HOXC10, NFYC, RPL36A, YPEL2, MTMR9, MRPL34, HNRNPUL2, PPP1R37, TAP1,
KHSRP, ATL1, PSME2, IRF9, PDGFD, CRYBB2, GM2A, CLINT1, CENPS-CORT, STAU2, NFKBIL1, CASK, TMEM248, ECHDC2, ALOX12, GMIP, CFAP20, DHX32, MATCAP1, SH3BP4, SLC41A3, HAGHL, LINGO1, PLXNB3, VAV3,
GSAP, CTSF, SKA1, RAPGEF2, KLC3, ZNF598, RAB14, SLC22A5, ACOT12, STT3B, EPB41L4A, LIMS2, REC114, MEAF6, SENP7, GDF9, FOXD2, ARHGEF17, ASTL, TOMM6, TINAG, CHTOP, ADRA1A, FBXW12, RNASEH1,
MARS1, ATG2A, ALG5, B3GLCT, FRA10AC1, TRIM28, FLVCR2, ZNF667, FGFBP3, BOLA3, CPTP, DTNB, CSRNP1, NEIL2, OR8U1, PLXDC2, OARD1, ENOX2, EFNB1, RNLS, EXT2, STIP1, SRSF9, PKN3, FRMD5,
ARHGEF38, SCAF8, DHX8, ELAC2, DCTN1, COQ10B, TSTD3P, ABCA4, LZTR1, ABCD3, RESF1, RADIL, SLC4A4, UBE2QL1, GCG, RDM1, HMCN1, PPP1R7, AQR, ABCF3, NFYA, MEGF10, ESS2, CEACAM7, GLTP,
MMAA, CALU, SFT2D3, MED20, AFAP1L1, SSX4B, RPLP0, TWIST2, EZR, MUC1, LPGAT1, MAD2L2, NTRK1, DSEL, RPUSD4, TBL3, RPLP2, UBTD1, THBS1, NSDHL, RCAN3, UROC1, SH2D4B, IFIH1, COX15,
COX14, ETV3L, BTC, SORCS2, IGSF21, FBXO7, UBE2K, CRYBG2, SSX4, RUFY4, CPNE8, IL33R, DDX59, ACOX3, SSX8P, RARS1, ID1, AAAS, VSTM2L, SARS2, ADIPOR1, QTRT1, SSX2B, ABL1, DNASE2,
RFX5, INSM2, PFKFB3, PIP4K2C, LUC7L3, NRARP, DHPS, HNRNPH3, SLC7A7, ANKRD46, IFT52, MRPL17, SBF1, DNAH7, SNX29P2, PCBP2, COL27A1, NALF2, PAPSS1, MSL3, QPCTL, ACBD4, ZFYVE9, APH1A, RAB3IP,
PIM2, RWDD3, ARMH4, UQCR11, TOMM5, GANAB, FAM199X, CSF3, KIFC2, MTHFD1L, PGM1, NXNL2, MARK3, CRYBA2, NASP, SFMBT1, VEZT, GGT6, RNF214, OSGIN1, ITGA9, FXN, MYCN, USP27X, PTMA,
UQCRC1, PAH, CALB2, FABP5, LRP10, MRPL38, TMCC1, SLC14A1, FUT4, ESPL1, WDR82, PAGR1, EXOSC2, DOT1L, ZFX, NADSYN1, BANP, FOXRED1, SPIDR, EPC1, TRIP11, PTPRU, TK1, SYBU, UBE3C,
ARRDC3, RNF215, SAXO1, ENPP4, ALAD, CD151, DYRK3, SPEF2, RELB, DNPH1, FGF1, DHX37, SP1, TIMM22, SPRY4, CEPT1, PRDM14, TRMT6, YJU2, ENTREP3, ATP6V1G2, SLC75A1, ATP6V0D1, TAX1BP3, NEFH,
TSC22D2, PXN, IMMP1L, MBTD1, DPY19L1, CIB2, PEX14, PAFAH1B1, EEF1E1, PLPP1, AMD1, TAF6L, PSG9, IZUMO4, ABHD1, STK39, NOSIP, CYP7B1, SAMD4A, KPNA3, APOO, GANC, CNTFR, CACHD1, FKBP10,
HARS2, EDN1, VIPAS39, NR2C2AP, SYT2, RFX7, RAP1A, LGI4, RBM17, MRPL39, RNPEP, LIN52, NECAB3, CISH, BHLHE23, SSX5, CABYR, ANXA7, PSTPIP2, SYNGR2, VMA22, OXTR, FANK1, CEMIP2, CMC2,
BICC1, ARHGAP22, KIF22, FBXO11, FERMT3, INSRR, CDC6, LPIN3, APRT, RARB, HES1, TONSL, GIT1, ATOSB, FAM78B, EPAS1, SLC9A5, GYS1, PDSS1, GALR1, BOD1L1, PPP1R12A, LINC02210-CRHR1, UBTF, WDFY2,
CCNE2, SNX19, TFEB, ZNF341, HERPUD2, FGFR4, MYCL, APLP2, PMPCA, FRS3, CNIH1, GOLGA5, CDC50B, DRAM2, CEACAM6, MTFMT, LZIC, TMEM134, MYL9, MYO1D, UBE2D3, TBC1D4, ARHGAP39, SLC25A5, TMEM141,
PEG3, CMTM8, GADD45B, KAT6B, SPACDR, NOL12, NES, PKP1, AADACL3, MAPK1, RIPPLY2, SNX15, ERMP1, AKAP12, MEIOB, SMCO1, PHTF1, UNC13B, ABTB3, VPS37D, RHOQ, PSMD6, HOXA10, COX6A2, BEX2,
TBC1D2, KCND2, PSME1, PSMB9, SALL1, GPR135, OCRL, ZPBP, CLN8, NHERF1, ZCCHC17, WDR87, NR6A1, ZFTRAF1, UBE2R2, SPOCK1, RPLP0P6, TRMO, URGCP, ACACB, SRPRA, LRCH1, SMCP, RPL39, KRTCAP3,
CA2, RPS28, TIPE2, MAST3, NTN4, POLR2J2, REX1BD, SLC2A13, SLC4A9, RTN1, REXO1, CSK, ARF1, SMC5, SNRNP40, MAPK8, PRAF2, B4GALT6, ADGB, NCK1, NOP53, DEFB123, NAA20, TRAPPC3, HNRNPUL1,
ARF5, HOXD12, CELSR3, COQ2, TRIM34, HBQ1, RAB27A, WHAMM, DND1, WARS1, CRISP2, IGSF1, FAF2, RBBP8, RASSF3, AHSA1, PILRB, RTL9, MTARC1, MCM7, KPNA7, GUCA2B, ZMYM4, MDM2, SART3,
SV2C, SSNA1, EHBP1L1, NME6, LAT2, ABI1, XYLB, G3BP1, CAPN1, STMN2, PPM1J, ODAD1, ELOVL2, TOM1, ZNF746, CTBS, SKOR2, KIF13A, ROR2, PCP4, PRR7, ZNF385A, IFNLR1, ZSWIM6, LMO1,
KLHL23, FGF13, SSU72, AP4B1, IGBP1, ASCL1, HARS1, SLC22A3, BET1L, RHOF, RBX1, KATNBL1, CCDC102A, MOB3A, METTL8, SAP30, HYI, FHIP2A, IL1RAP, IDH1, ANAPC2, CD244, MVB12A, OAT, ARPC2,
PAPOLG, RPS24, NT5C1A, ASCL4, SDHB, TAB1, SLC5A5, TRRAP, GALR3, PCDHA3, TCAF1, STOX1, TMEM161A, FAM124A, SRD5A3, MDP1, CDC42BPG, METTL27, RTN4R, APC2, BROX, ZC2HC1A, MXI1, PKIA, PCDHAC2,
WDR1, ARL8B, TMEM102, PRSS35, KCNB1, GINM1, MRPS33, CD164, NYAP1, CNOT6L, TOMM20L, TAF3, USP37, TMEM51, CENPS, HCK, CYB561D1, PCGF3, PHC3, MRPS12, ITGBL1, TADA2B, CTDSPL2, TBX20, IMP4,
MYOF, PYM1, RASD1, NEO1, LIPA, VPS36, MED4, UQCRQ, TDRD9, MAPKAPK3, RAB8A, AGFG1, LPIN2, IMPA1, HDAC10, CCDC142, FAR1, ZDHHC14, SYT7, ABR, PLEKHG2, FAIM, USP2, PSG8, NEUROG1,
STK24, TCF25, PLA2G7, NCAPG, CLIP1, RHOBTB1, SMIM32, BORCS5, CHD1L, TMPO, CCDC59, CDC37, RAP2C, GOSR1, RALY, MYOZ3, SMG8, SPATA18, SSX3, ISCA1, FBXO22, NUDT17, KCNMB3, UBALD1, PSMC3IP,
SLC35B2, RPIA, KCTD5, ADAM15, ATF1, VPS4A, STK33, ADGRL2, FAM3C, CNNM3, PDE4A, GP5, MAP3K15, FHOD1, POLR3A, NFATC3, FITM2, KCNK13, RANBP9, MAP1A, USP6, TRIQK, CHSY3, PNMA8A, FABP5P3,
PSG3, POLR2J, CFAP210, VWA7, RCC1L, KCNAB3, NDUFA6, KCNK12, PIGL, MOSMO, CCDC42, MYCLP1, LTBP4, RASGRP1, CCDC126, APIP, PDS5A, SETD7, ADCY4, TMEM216, HDHD5, ZZZ3, PEX26, BCL7C, CALM2,
DRC8, LTBP1, SHKBP1, MUTYH, ATP6V0E1, RPL11, TAFA5, TXNDC9, FBXO4, USP32, EPHA5, MACF1, HMGA2, ARL4A, POLDIP3, ZFP69, IDH2, DYNC1LI2, PIK3R5, RUVBL2, FGD6, TMEM43, CEACAM5, ZNF182, SRGAP1,
SLC27A4, FLNB, TERF2IP, MYO10, B4GALT1, LSM7, KLF2, SEMA4F, FBXL19, RBPMS, GADD45G, SNX10, TAP2, NFKB2, MICU3, SNRPD2, AXDND1, GCSH, DNM2, RUBCN, LSR, CFL1, PLCG1, AHCYL2, KLF14,
EGLN1, PPFIA4, B3GALT4, ZNF687, FAM241B, FNTB, PLPP3, LACTBL1, OLFML3, PIGZ, MAEA, AKAP11, B4GALNT1, TPM3, CASZ1, LEMD3, LARP1, ESYT3, CDK19, HIGD2B, SCARA5, TRABD2B, DCAF17, GOLGA2, CCDC91,
ZNF593, SERTAD1, WNT1, RFC4, DIP2C, SPPL2B, ELN, ASF1B, DHX30, SERPINA6, COG7, LRRC7, VKORC1L1, HIGD2A, MLLT11, CAMK1, ARL1, RAB3A, SH3GLB1, HIC1, SPON1, NPY1R, RMI1, WDR41, CDK6,
BICDL2, CORO2B, TAF5, AFMID, PLPP5, EHD3, CCDC12, CHMP6, RSBN1L, ELP4, TMEM53, HPS3, PCARE, PDE2A, PCSK7, SLC39A7, DNAH8, CNOT9, NECTIN2, NOP16, PPIG, CMTM4, CCDC83, ATP9B, TST,
SAMD8, TFAP2B, NDUFA7, EFS, ANKRD13B, PPIP5K1, TLCD3B, SLC2A4, ZPR1, RIOX2, SMOC1, CHCHD4, OR4D10, SLC12A9, BEX1, NDUFA10, MSANTD3, PLCD3, IGSF9, KIFC1, SESN3, SELENOM, GORASP1, FAM135B, CHORDC1,
BAK1, EFNB2, ZNF23, OR8U9, POC1B, ACACA, MAPKBP1, TRPC6, PSMC6, DNAAF2, ALKBH2, FOXS1, M6PR, PLA2G15, TBC1D7, SNRNP27, SETD1A, OR51B4, FHIP1A, TPBG, GLRX2, TUFM, FOXA1, SSX6P, TRANK1,
WDR25, ASB6, TAF1B, UBXN11, RFLNB, SHISA3, AIDA, IER2, ABCC10, PAICS, TMTC2, BYSL, MC1R, SLC9A7, KANSL3, PSG1, KGD4, ACSS1, SPOUT1, TMEM270, CIC, AARS2, C2CD5, IGBP1C, KLF16,
MB, RNF14, ARF6, LMAN1, PHOSPHO2, SMC3, ESYT1, CHST13, CDC42SE1, NUP160, NUCKS1, XXYLT1, CRHR1, FIS1, PRKAG2, MYH11, VAMP4, STEAP1B, IRX1, MARCHF11, TPM1, HHAT, BCL2L1, CFAP184, EFNA5,
BCL7A, SLC7A6, GGH, CNTN2, CENPN, HS6ST3, PENK, FEZ1, ARL2, NT5E, ITPK1, TMEM170A, HSPA2, CHRNE, SAMD4B, CHRNB1, ZSCAN20, ABLIM3, LPAR3, PARM1, GDF5, ZKSCAN1, UGCG, RAB26, BCAS2,
NIPBL, TRAPPC5, CCDC3, POLR2J3, PIGO, MDK, TMEM165, ZNF335, LENG8, ATOSA, RHEB, FBXO34, PSG6, ATG16L2, ATIC, DDX41, RCAN1, DMXL1, BMP1, ERRFI1, ESAM, BIRC6, NDUFB4, NR1H3, NCOR1,
ACBD3, PDPR, AP5B1, STEAP1, ZNF592, SH3GL1, MRPS9, DCLRE1B, HHIP, CHST7, TMEM87A, NARS1, RPS17, AKTIP, KCNIP3, SLC27A6, NAB1, MEST, NEIL3, GTF2IRD1, TIPRL, COPS7B, PMS2, NUB1, ELOB,
STXBP3, CEP120, PDZD9, GPAM, MYL4, FIG4, CIAO2A, LIMK2, EPHB3, PDHX, NRAP, GHR, THUMPD3, CNTRL, KCNH4, UBP1, NLE1, SPOPL, TARS3, NSFL1C, CABLES2, MCFD2, POLR2F, UBE2Q1, GSTK1,
DGKZ, NCKAP1, SOX6, BASP1, RNF43, HDAC11, PRDM6, UNC5CL, FBXO30, ARTN, INTS11, PRKCA, NAMPT, BMPER, STX2, ATP8B3, DACT3, MMP13, RNF146, BCL11A, BCDIN3D, ISCU, NR3C1, DKK1, KCNA3,
CTDP1, TGIF2, PDGFC, CDKAL1, FAT4, ZNF446, EXOSC8, FAM171A2, RABGGTA, PLEKHG5, CFAP251, TSSC4, FCHSD1, LRIG2, SORD, TAT

Study: PMC7498599
